Organism: Homo sapiens
Source: Enrichr library GWAS Catalog 2025
Set type: genes mapped to variants associated with a trait
Resource: https://www.ebi.ac.uk/gwas

Genes (51):
BRCA2, PPARGC1B, GPX4, MC1R, TNS3, CTLA4, CUX1, HLA-DQA1, ST3GAL6, CCDC88B, ZNF365, CLPTM1, EPB41L1, TP53, DHX35, KRT5, SLC45A2, ZNF276, DEF8, STN1, JDP2, HERC2, LPP, FGF10, ERG,
HLA-DPA1, BCAS4, TGM3, RAC1, FLACC1, HAL, TRPS1, CTSH, SMC2, CPVL, GOLPH3L, EXO1, FOXP1, HLA-B, PHTF1, TYR, ZBTB7B, CFL1, RALY, BACH2, CYP1B1, BNC2, TERT, ATP11A, IRF4,
CCR6

Set: KERATINOCYTE CANCER (MTAG)
